Transcription factor: TERF2 (telomeric repeat binding factor 2)
Species: Homo sapiens
Database: ChEA3 tissue library, circulatory
Content: genes co-expressed with the factor in samples of this tissue

Co-expressed genes (300):
SF1, TAF4, PRR12, SAP130, POM121C, CPSF7, CHERP, ATXN2L, MARK2, KHSRP, DHX33, PLAGL2, PRCC, NUP214, TMEM201, ZC3H18, DDX51, MIDN, CNOT3, FGD1, SETD1A, BAZ2A, PRRC2A, BRD2, ATN1,
SETD1B, SF3A1, ACTMAP, REXO1, CRTC2, USP42, MYD88, SZRD1, SCAF4, ZC3H3, POM121, CCDC97, CDK11B, PLD6, SRP68, MBD6, PTPN23, FAM222B, KMT2B, CASC3, FBRS, LARP1, CNP, RNPS1, RELA,
SMG7, SRRM2, PTBP1, RIPOR1, PRKD2, ZNF384, DPF2, VPS37B, PCBP2, PHACTR4, PUS1, SPATA2, PCBP1, GSK3A, SP2, BRD4, PATL1, TMEM69, PELP1, CIZ1, CSNK1D, RNF44, SPPL3, BICRA, TOP1,
UBQLN4, TAP2, FOXRED2, PHF8, FOXK2, TESMIN, SMPDL3B, NAF1, HNRNPUL1, ZNF296, GNAS, HAUS5, DENND4B, UBIAD1, ZC3H4, GIT1, ASAP1, NCOA6, CCNK, MON1B, PCGF2, PYGO2, GTPBP1, DTNBP1, BCOR,
RAVER1, AKIRIN2, ARHGAP17, MEF2D, ZNF628, BAG6, FAM110A, ARHGAP23, ZSWIM9, ASB6, FOXP4, CLASRP, RP11-434D12.1, STRN4, CDC42EP1, ATP6V0C, DAP, TBP, PITPNB, DLK2, FBXO6, ORAI1, RP11-2C24.9, SYMPK, CSK,
MGRN1, RAB7A, STK35, NFKBIB, GMEB2, AMH, PATZ1, RPIA, GATA2, NOB1, RP11-384K6.6, GNB1, KLF16, ARID1A, BRPF3, LDLRAD3, GET4, ZNF777, MED26, PSMF1, MARS2, ZYX, BRD3, PROSER1, RARA,
PPP6R1, RUBCN, RHBDD2, ZNF598, SF3B4, RAC1, TRIM25, ARPC5L, MPL, FUS, SKI, FOSL1, STX16, VAMP2, STXBP2, NXF1, SLC19A1, NCOR2, HM13, ZNF512B, ATXN7L2, NLGN3, SLC25A28, PSMD5, CEP104,
HOXA4, THAP10, TRIM14, LRCH4, UBE2D2, CLN6, KLF11, DLGAP4, ZNF362, ZCCHC14, ADAR, ACIN1, USP36, RANBP10, PRR14, MCCC2, SLAIN1, SCAMP4, HMGA1P1, RBBP6, RFXAP, MAML1, DAZAP2, PNPLA2, ZNF618,
SCAF1, VARS2, INTS15, ZFAND3, ERF, PITPNA, GRB2, OVGP1, SYCE2, EPHA2, HOXA7, WIZ, RNF114, ASPRV1, RAB11B, HOXA3, C6orf136, SLC12A7, GTF2IP13, SCAMP2, ZBED3, NFIC, TADA2B, CIC, AC004692.5,
PRR22, PNMA1, NCOA5, PHF12, FAM222A, ZDHHC18, SAFB2, SF3B2, C19orf47, RAB14, YTHDF1, EP400, CCNB3, SAFB, SLC35A4, SIPA1L3, CDK11A, TUSC1, ACTBP9, ELAVL1, TXNL4B, EIF1, PRPF19, EIF4ENIF1, ATF7,
MED29, TIMM9, AC069282.6, TOB2, VPS37C, SF3A2, C20orf96, ZNF865, KLHL26, NFYC, AC002310.17, PPRC1, INPP5E, RAPGEFL1, SHISA5, GRK2, RP11-12M9.4, UBAP2L, NEURL3, CHKB-CPT1B, TFCP2, CYB561D1, RPRD2, ZNF213, HMGA1,
PNO1, NKPD1, ATXN1L, NHLH1, HNRNPUL2, RPSAP26, EPN2, OSGIN1, TLE3, PXN, GORASP2, NAA60, CASP2, TRIM26, CMIP, GRINA, FBRSL1, ZNF316, SUPT5H, ACR, TICAM1, AQP6, JHY, RPL28, WASF2
